Gene list: mtor
Species: Homo sapiens
Database: Harmonizome dataset GeneRIF Biological Term Annotations
Description: mechanistic target of rapamycin (serine/threonine kinase). The protein encoded by this gene belongs to a family of phosphatidylinositol kinase-related kinases. These kinases mediate cellular responses to stresses such as DNA damage and nutrient deprivation. This protein acts as the target for the cell-cycle arrest and immunosuppressive effects of the FKBP12-rapamycin complex. The ANGPTL7 gene is located in an intron of this gene. [provided by RefSeq, Sep 2008] (NCBI Entrez Gene Database, 2475)
Set type: biological term
Association: gene-biological term associations from literature-supported statements describing functions of genes
Measurement: association by literature curation

Genes (282):
ABCC1, ABCG2, ACACA, AGPAT2, AGT, AKT1, AKT1S1, AKT2, AKT3, ALK, AMBRA1, APC, AR, ATF4, ATG13, ATP1B2, AZGP1, BAD, BAX, BCL2L1, BCL2L11, BECN1, BIRC5, BIRC7, BMP2,
BNIP3, BRAF, BRCA1, BTRC, C2orf68, CAD, CASP3, CASP8, CCDC28B, CCN3, CCND1, CCNG2, CCR7, CD247, CDC42, CDH5, CDK1, CHRM2, CHRM3, CHUK, CLDN2, CRTC2, CSK, CSNK1A1, CSNK2A1,
CUL4B, CXCL12, CXCR4, DDIT4, DDIT4L, DEK, DEPTOR, DGKZ, EDN1, EEF2, EEF2K, EGFR, EIF3I, EIF4E, EIF4EBP1, EIF4G1, ENG, EPHB4, EPO, ERBB2, ERBB4, EREG, F10, F3, F7,
FANCD2, FAS, FASN, FBXW7, FKBP1A, FKBP8, FLCN, FLT1, FLT3, FNIP1, FOXO1, FOXO3, GABARAP, GATA1, GFAP, GHRL, GNB1, GNG2, GOLPH3, GPLD1, GSK3B, GSPT1, HGF, HIF1A, HMOX1,
HNRNPA1, HSF1, HSPA5, HTR6, ICAM1, IFN1@, IFNG, IGBP1, IGF1, IGF1R, IKBKB, IL10, IL12B, IL2RA, IL4, ILK, INS, IPMK, IQGAP1, IRAK4, IRS1, IRS2, ITGA6, ITGAV, JAG1,
JUNB, KDR, KIT, KITLG, KL, KLK3, KLK4, KPNA1, KRAS, LACRT, LEP, MAF, MAF1, MAP1LC3B, MAP2K1, MAP2K2, MAP3K5, MAPK1, MAPK14, MAPK3, MAPK8, MAPT, MCL1, MET, MIR100,
MIR101-1, MIR144, MIR148A, MIR155, MIR199A1, MIR199B, MIR21, MIR99A, MIR99B, MKNK1, MLST8, MLXIP, MMP14, MSTN, MTOR, MYC, MYCBP2, NAA10, NAPA, NF1, NFE2L2, NFKB1, NOS2, NOTCH1, NOTCH2,
NPM1, NRAS, NUP153, NUP214, PABPC1, PARP1, PDCD4, PDGFB, PDPK1, PELP1, PHLPP1, PIH1D1, PIK3C3, PIK3CA, PIK3CD, PIK3CG, PIK3R1, PIK3R3, PKD1, PLD1, PLK2, PML, POLDIP3, PPARGC1B, PPP1R15A,
PPP2CA, PPP2R2B, PPP5C, PREX1, PRKAA1, PRKAA2, PRKAB1, PRKAR1A, PRKCA, PRKCD, PRKCH, PRKCSH, PTEN, PTK2, PTPN11, RAB4A, RAC1, RACK1, RAF1, RAP1B, RAPGEF3, RB1, RB1CC1, RET, RHEB,
RHEBL1, RHEBP1, RHOA, RICTOR, RIOK1, RPS6, RPS6KA1, RPS6KB1, RPS6KB2, RPTOR, SACK1D, SESN2, SGK1, SHC1, SIRT1, SLC1A1, SMAD1, SMAD5, SMAD9, SMG1, SMN1, SMURF2, SNCA, SOX2, SPAG5,
SQSTM1, SRPK1, ST14, STAT1, STAT3, STK11, STK4, TBCK, TBK1, TELO2, TERT, TGFB1, THPO, TLR4, TNFRSF11B, TP53, TP73, TRAF6, TSC1, TSC2, TWIST2, TXNIP, UBR5, ULK1, ULK2,
UPF2, USP9X, VCP, VDR, VEGFA, VTN, YAP1
